Organism: Danio rerio
Source: Gene Ontology annotations
Aspect: biological process
Evidence codes: IGI genetic interaction; IMP mutant phenotype

Genes annotated directly (22):
- alx1 (ALX homeobox 1): acts upstream of or within, IGI with ZFIN:ZDB-GENO-221004-5 PMID:35142342; IMP PMID:35142342
- alx3 (ALX homeobox 3): acts upstream of or within, IMP PMID:33741714; IGI with ZFIN:ZDB-GENO-221004-5 PMID:35142342
- fgf3 (fibroblast growth factor 3): acts upstream of or within, IGI with fgf8a PMID:27060628
- fgf8a (fibroblast growth factor 8a): acts upstream of or within, IGI with fgf3 PMID:27060628
- gata3 (GATA binding protein 3): acts upstream of or within, IGI with ZFIN:ZDB-GENO-131219-4, ZFIN:ZDB-MRPHLNO-131217-2 PMID:23720234; IMP PMID:23720234
- irf6 (interferon regulatory factor 6): acts upstream of or within, IMP PMID:23154410
- med12 (mediator complex subunit 12): acts upstream of or within, IMP PMID:16712834
- ndnf (neuron-derived neurotrophic factor): acts upstream of or within, IMP PMID:23559552
- pard3aa (par-3 family cell polarity regulator alpha, a): acts upstream of or within, IGI with ZFIN:ZDB-CRISPR-221216-1, ZFIN:ZDB-CRISPR-221216-2 PMID:35789100
- pard3ab (par-3 family cell polarity regulator alpha, b): acts upstream of or within, IGI with ZFIN:ZDB-CRISPR-221216-1, ZFIN:ZDB-CRISPR-221216-2 PMID:35789100
- pdgfra (platelet-derived growth factor receptor, alpha polypeptide): acts upstream of or within, IGI with ZFIN:ZDB-GENO-160920-8 PMID:26971580; IMP PMID:26971580
- pdgfrb (platelet-derived growth factor receptor, beta polypeptide): acts upstream of or within, IGI with ZFIN:ZDB-GENO-160920-8 PMID:26971580
- prdm5 (PR domain containing 5): acts upstream of or within, IGI with ZFIN:ZDB-GENO-131209-1 PMID:23109401
- rbm24a (RNA binding motif protein 24a): acts upstream of or within, IMP PMID:25170925
- rbm24b (RNA binding motif protein 24b): acts upstream of or within, IMP PMID:25170925
- scfd1 (sec1 family domain containing 1): acts upstream of or within, IMP PMID:27851892
- sec23a (Sec23 homolog A, coat complex II component): acts upstream of or within, IMP PMID:16980978; IMP PMID:16980979
- sec23b (SEC23 homolog B, coat complex II component): acts upstream of or within, IMP PMID:16980978
- shha (sonic hedgehog signaling molecule a): acts upstream of or within, IGI with ZFIN:ZDB-MRPHLNO-041129-2, ZFIN:ZDB-MRPHLNO-050204-6 PMID:16049113; IMP PMID:16049113
- shhb (sonic hedgehog signaling molecule b): acts upstream of or within, IGI with ZFIN:ZDB-MRPHLNO-041129-2, ZFIN:ZDB-MRPHLNO-050204-6 PMID:16049113
- smo (smoothened, frizzled class receptor): acts upstream of or within, IMP PMID:16049113
- wars1 (tryptophanyl-tRNA synthetase 1): acts upstream of or within, IMP PMID:35815345

GO term: embryonic neurocranium morphogenesis
The process in which the anatomical structures of the neurocranium are generated and organized during the embryonic phase. The neurocranium is the portion of the vertebrate skull surrounding the brain.
Identifier: GO:0048702
Synonyms: embryonic braincase morphogenesis; embryonic chondrocranium morphogenesis
Parent terms: is a embryonic morphogenesis; part of embryonic cranial skeleton morphogenesis
